# CL-219782

Organism: Homo sapiens
Source: Probes & Drugs

Targets (9):
- HPGD (15-hydroxyprostaglandin dehydrogenase): biochemical pActivity 4.9
- HTT (huntingtin): biochemical pActivity 4.95
- MAPT (microtubule associated protein tau): biochemical pActivity 4.8
- NFKB1 (nuclear factor kappa B subunit 1): biochemical pActivity 5.77
- NFKB2 (nuclear factor kappa B subunit 2): biochemical pActivity 5.77
- NPC1 (NPC intracellular cholesterol transporter 1): biochemical pActivity 5.4
- PHKA2 (phosphorylase kinase regulatory subunit alpha 2): biochemical pActivity 4.5
- RAB9A (RAB9A, member RAS oncogene family): biochemical pActivity 5.5
- RELA (RELA proto-oncogene, NF-kB subunit): biochemical pActivity 5.77
